microRNA set: Arcn1
Species: Mus musculus
Database: miEAA, NPInter mature

microRNAs (2):
- mmu-miR-182-5p
- mmu-miR-96-5p
